Cell type: Hippocampal pyramidal precursor cell, Brain
Species: Mus musculus
Database: CellMarker 2.0
Papers: Scalable analysis of cell-type composition from single-cell transcriptomics using deep recurrent learning. Nature methods 2019 (PMID 30886411)
Tissue: Brain
Condition: normal

Marker genes (1):
- Nrp1 (neuropilin 1): experiment (PMID 30886411)
